GO term: regulation of osteoblast differentiation
Species: Bos taurus
Database: Gene Ontology annotations
Description: Any process that modulates the frequency, rate or extent of osteoblast differentiation.
Identifier: GO:0045667
Parent terms: is a regulation of cell differentiation
Regulates: regulates osteoblast differentiation
Child terms with annotated genes: negative regulation of osteoblast differentiation (20); positive regulation of osteoblast differentiation (31)
Aspect: biological process
Evidence codes: IBA biological aspect of ancestor; IEA electronic annotation; ISS sequence or structural similarity

Genes annotated directly (2):
- ATF4 (activating transcription factor 4): involved in, ISS
- HEMGN (hemogen): involved in, IBA

Genes annotated directly: involved in, IEA (6):
LRP5, NELL1, PRKACA, SMOC1, SNAI2, UCMA

Further genes annotated to more specific terms (48):
RANBP3L MEF2C LTF LIMD1 BMP7 IL6ST RUNX2 YAP1 GDF10 CCN4 ILK CHRD IPO7 SUCO PPP3CA PRMT3 GSK3B BMP6 LRP3 TMEM64 BMPR2 BMP4 TP63 GREM1 NOCT
SMAD5 PTCH1 FBN2 RIOX1 PRKD1 RORB HDAC7 BMPR1B SEMA4D DNAI3 NOTCH1 NBR1 DDR2 FGF23 CTNNBIP1 FBXO5 OXTR WNT4 DLK1 TWIST1 IGF1 TMEM53 CNR2
